Organism: Drosophila melanogaster
Source: FlyBase phenotype annotations (phenotypic class, or the anatomical structure affected)

Genes whose perturbation gives this phenotype (3):
- mys (myospheroid): mys<11> PMID:8026331
- if (inflated): if<B4> PMID:8026331
- numb (numb): numb<1> PMID:8426233

Phenotype: muscle cell of abdominal 4 ventral longitudinal muscle 1
Any muscle cell (FBbt:00005074) that is part of some abdominal 4 ventral longitudinal muscle 1 (FBbt:00058613).
Identifier: FBbt:00000802
Synonyms: A4 VL1 cell
Parent terms: is a muscle cell of A1-7 ventral longitudinal muscle 1; is a abdominal 4 ventral longitudinal muscle cell; part of abdominal 4 ventral longitudinal muscle 1
